Relations of Homo sapiens IL1R1 in MSigDB transcription factor motif sets, through Pathway Commons

IL1R1 has its expression controlled by JUN.